Organism: Homo sapiens
Source: ChEA3 tissue library, ovary
Content: genes co-expressed with the factor in samples of this tissue

Co-expressed genes (300):
RPL23AP53, C9orf43, PRB2, FSIP1, BORA, RP11-585F1.6, TYW1, FKBP6, STYK1, ITGB1BP2, SMG1P2, SLC10A5, BMS1, AC005488.11, ANKRD18A, ANKRD18B, TAF7L, OR7E37P, ANAPC1, HNRNPA3P5, CEP170P1, AUNIP, AC108938.3, NPIPB1P, NUTM1,
TRIM49B, OR2L3, OR1F1, MEPE, RNF17, RGPD6, KIR2DL2, OR1F2P, OR10D4P, INTS4P1, CDADC1, LHFPL7, SLC5A4, RP11-632K20.2, C5orf47, BP-21264C1.1, ZNG1B, GJA10, KRT39, ZNF705EP, OR5AR1, POM121L2, RP11-111F5.5, GOLGA8UP, FRG2EP,
OR7E145P, SMR3B, OR8H2, OR14I1, OR56B4, ZNG1E, KIR2DP1, CCDC190, SUGT1P1, NXF5, CH17-262O2.2, ANKRD20A2P, HSPD1P3, AGAP5, NLRP9, CYP2A13, ST13P12, BTG4, AC109829.1, RP11-454P7.1, AC004980.8, RP11-439M15.1, CH17-260O16.1, TRIM49, CHEK2P2,
DEFB108E, OR6N2, OCM, ZNF840P, GRXCR2, NF1P7, RP11-241F15.1, TRIM49C, CIMIP6, TAF1A, DEFB116, ZNF859P, TYW1B, CH17-132F21.4, OR2L5, OR9G3P, TRIM43B, ARMC12, OR51M1, OR6M2P, AFP, MTCYBP3, ZNF734P, RP11-163O19.16, RP1-321E8.5,
HSF5, CFAP141, OR1D5, UMOD, OR1L8, RP11-216M21.8, OR7E1P, OR8U3, OR6Y1, OR2L13, OR2L2, MPL, PSG7, RP11-166N6.1, RP11-119D9.4, OR51F1, ZNF658B, NXF4, BSPH1, RP11-114H24.2, NCAN, PLPPR1, LIPJ, LINC03052, TRIM51CP,
OR6M1, OR1D4, ACSBG2, KRT1, TPTE2P1, ZNF285CP, RP11-578F21.6, KIR3DL2, DEFB107A, BMS1P16, ZNF705CP, LCE6A, OR4K15, ATP8B5P, OR4N3P, TRIM23, OR2J2, CTB-134H23.2, OR4D1, RP11-56P9.11, DEFB119, OR2T27, OR10J2P, CR1L, GPC5,
MS4A18, PRAMEF22, OR4K2, FNDC7, HNRNPCL3, DEFT1P2, AP000445.2, FAM228A, MYOZ2, OR2M4, C1orf105, ODF4, ZNF733P, GOLGA8DP, CTD-2132H18.5, INTS4P2, PGLYRP3, ACCSL, BMS1P9, OR10A7, OR1Q1, GLYATL1P4, FSHB, KRTAP21-1, DNASE2B,
AC112229.1, OR2M2, SPO11, SLC6A5, OR6K2, PRAMEF15, GPX5, OR6C74, BMS1P3, AP000648.3, PSKH2, BPIFC, RP11-213G2.3, OR5M13P, SLC22A24, CXorf51B, IL9, CABS1, OR1A1, SPDYE7P, PROSER1, OR56B1, OR4C4P, AC009237.10, OR5B2,
TRIM53CP, PNLIPRP2, WASHC2C, RP11-707M1.9, MYH13, PRAMEF20, OR4G2P, SPATA31A3, DEFB104B, TCP11X1, DEFB108B, OR4K8P, LRRC53, TRIM51BP, CLCA3P, OR52B1P, NF1P10, OR2J3, CCDC196, AC079395.1, GHRHR, POTEB, KRT28, BMS1P13, OR1L1,
MSH4, SPAG11A, OCM2, DEFB104A, OR2T1, TCP11X2, KIR3DL3, CT476828.11, CT476828.22, SEMG2, LIPM, OR8H3, CCDC63, TRIM51EP, CTD-3187F8.12, DGAT2L6, LALBA, CTAGE1, DEFB107B, PRAMEF31P, WFDC13, HNRNPA3P13, SSX11P, ZNF519P3, TRIM77BP,
CDH12P2, HNRNPCL2, DEFB110, NOL8, OR13G1, TARDBPP2, AC083899.3, SMR3A, ZNF705B, TRIM64C, SYCP2L, GOLGA6D, OR5H15, SMG1P6, OR10H4, BMS1P15, OR51F2, CTXN2, ENTHD1, GLYATL1B, SLC26A5, OR7E121P, KIR3DP1, ANKRD31, PARG,
PP2D1, ANGPTL5, TMPRSS11F, OR10D3, OR6P1, PRAMEF25, NPIPB9, CTD-2313N18.8, PZP2P, IL36B, TPTE2P3, DDX4, C2orf78, OR6B1, ERVV-1, OR5B17, C5orf52, MUSK, WASHC2A, LRRC72, OR5BS1, OR10Z1, OR1N1, OR5AS1, TCP11X3P

Transcription factor: ZBTB49 (zinc finger and BTB domain containing 49)
